Organism: Gallus gallus
Source: Gene Ontology annotations
Aspect: molecular function
Evidence codes: IBA biological aspect of ancestor

Genes annotated directly (1):
- PSMC3IP (PSMC3 interacting protein): enables, IBA

GO term: recombinase activator activity
Binds to and increases the activity of a recombinase.
Identifier: GO:0120230
Parent terms: is a enzyme activator activity
